Organism: Homo sapiens
Source: miEAA, miRPathDB GO Cellular component mature

microRNAs (3):
hsa-miR-1911-5p, hsa-miR-193b-3p, hsa-miR-92a-3p

microRNA set: cohesin complex
